# telomeric repeat-containing RNA binding

Organism: Gallus gallus
Source: Gene Ontology annotations
Aspect: molecular function
Evidence codes: IEA electronic annotation

Binding to long non-coding RNA molecules transcribed from subtelomeric regions in most eukaryotes. Telomeric repeat-containing RNA (TERRA) molecules consist of subtelomeric-derived sequences and G-rich telomeric repeats.

Genes annotated directly (1):
- KDM1A (lysine demethylase 1A): enables, IEA

Identifier: GO:0061752
Synonyms: TERRA binding
Parent terms: is a RNA binding
